Organism: Homo sapiens
Source: CellMarker 2.0
Tissue: Epithelium
Condition: normal

Marker genes (2):
- AIRE (autoimmune regulator): review (PMID 31657037)
- MKI67 (marker of proliferation Ki-67): review (PMID 31657037)

Cell type: Proliferating medullary thymic epithelial cell, Epithelium
Cell Ontology: CL:0002365
Papers: Biologically indeterminate yet ordered promiscuous gene expression in single medullary thymic epithelial cells. The EMBO journal 2019 (PMID 31657037)
